# positive regulation of epithelial cell apoptotic process (GO:1904037)

Organism: Rattus norvegicus
Source: miEAA, GO Annotations indirect mature

microRNAs (5):
- rno-let-7e-5p
- rno-miR-29b-1-5p
- rno-miR-494-3p
- rno-let-7a-5p
- rno-let-7d-5p
